Gene list: Poriol TTD 00010293
Species: Homo sapiens
Database: Enrichr library DSigDB
Set type: genes related to a drug: targets, kinase assay hits, perturbation signatures and literature links
Resource: http://tanlab.ucdenver.edu/DSigDB/DSigDBv1.0/

Genes (22):
PLA2G7, RECQL, CTDSP1, APOBEC3G, TRA, EIF4H, POLH, MCL1, APEX1, PSIP1, CASP6, MBD2, POLB, LARGE1, UHRF1, POLK, GSTO1, CACNA1B, PABPC1, L3MBTL1, APBA1, BAZ2B
